GO term: homologous chromosome orientation in meiotic metaphase I
Species: Bos taurus
Database: Gene Ontology annotations
Description: The cell cycle process in which the sister centromeres and kinetochores of one chromosome are fused and orientated so the chromosomes attach to microtubules that emanate from the same spindle pole. This process ensures that homologous l chromosomes are segregated at anaphase of meiosis I.
Identifier: GO:0031619
Parent terms: is a chromosome localization; part of meiotic metaphase I homologous chromosome alignment
Aspect: biological process
Evidence codes: ISS sequence or structural similarity

Genes annotated directly (1):
- ZWINT (ZW10 interacting kinetochore protein): involved in, ISS
